FBL
Homo sapiens, Harmonizome dataset Pathway Commons Protein-Protein Interactions

fibrillarin. This gene product is a component of a nucleolar small nuclear ribonucleoprotein (snRNP) particle thought to participate in the first step in processing preribosomal RNA. It is associated with the U3, U8, and U13 small nuclear RNAs and is located in the dense fibrillar component (DFC) of the nucleolus. The encoded protein contains an N-terminal repetitive domain that is rich in glycine and arginine residues, like fibrillarins in other species. Its central region resembles an RNA-binding domain and contains an RNP consensus sequence. Antisera from approximately 8% of humans with the autoimmune disease scleroderma recognize fibrillarin. [provided by RefSeq, Jul 2008] (NCBI Entrez Gene Database, 2091)

Link: http://www.ncbi.nlm.nih.gov/gene/2091
Set type: interacting protein
Association: protein-protein associations from low-throughput or high-throughput protein-protein interaction data
Measurement: association by data aggregation

Genes (1722):
DDX28, POLR2D, DHX30, NPLOC4, ACOT9, DARS2, P4HB, KRT2, FLNC, GEMIN2, PABPN1, H2AC4, MAGT1, METTL17, PSMD12, MRPL1, TUBGCP2, CHERP, EIF3H, EPRS1, POLR2I, EMD, PDCD11, SART3, PPP1R12A,
FUBP1, GTF3C1, POLR2E, RBBP4, TRA2A, PLOD3, ACTG2, ARPC3, PATL1, MCM7, NAT10, PHGDH, MTHFD1, DNAJC10, DPY30, SLC3A2, PRPF31, HBG1, RPL7A, TUBA1A, MAP4, CTNND1, BCAS2, PDCD6IP, RCBTB1,
PPP1CA, HP1BP3, XRCC1, TIAL1, GEMIN7, RPL27A, ERH, POLR3F, UPF1, RELA, TOX4, HRNR, EPB41L2, MRPL20, UBL5, YBX3, DSP, ZC3H11A, AP2B1, AGBL1, SERBP1, MRPL13, RPS9, CACYBP, SEC23A,
IMP3, ZNHIT3, AMPD1, MDH2, G3BP1, POLR2H, DUT, REPIN1, ARL1, INTS10, SARS1, PNN, IPO7, PHF5A, CHCHD2, RNPS1, SNRPD1, PSMB1, ZCCHC10, BCKDHA, TAF9, PPP1CC, TFB2M, HPRT1, EIF3C,
MCM3, MED14, UBAP2L, HMGB2, BPIFC, NOC4L, MTFMT, SRP9, NUFIP2, BYSL, YTHDF3, DECR2, IQGAP2, CAPRIN1, LYZ, SNRNP70, KRT14, GOLGA7, INTS13, VCL, EIF3K, PCGF1, HNRNPR, FTSJ3, HNRNPUL2,
MRPL49, SYMPK, SLC27A2, STIP1, QARS, TRMT61A, RBM17, EIF3L, RPS27L, YTHDC2, EIF4ENIF1, PIK3R1, NTPCR, KRT6C, MAPKAP1, NUSAP1, CCT7, UHRF1, RPL27, PPT1, HPSE, LYPLA1, TFAM, TUFM, IGF2BP1,
S100A8, SMCHD1, EXOSC6, CBX3, RPA2, HAT1, SUMO1, PCGF5, SNRPB, QKI, GP1BB, CSNK1A1, YARS1, SGPL1, CBR3, BLVRB, MED12, DNAJA1, EIF2S3, TRMT6, CPT1A, TUBA1C, SMC3, H3-3A, RAP1B,
POLR2A, G3BP2, AHNAK, EPS15, PRH2, PRPF4, EIF3I, RFC4, MRTO4, KRT13, PSME3, MYO9B, LIN28A, CIRBP, H3C2, RPL26, TARS1, SNRPC, OAT, ATF2, NUMA1, DDX20, SRSF9, YAE1, PSMA5,
CDK2AP1, SUMO3, MRPL24, KRT6A, HNRNPF, HNRNPH3, LGMN, STK38, TIMM50, PDHA1, CPSF2, CHMP4B, RPS16, TUBA3C, H1-5, ZNF25, FAU, RPL23, RPSA, ACOT8, MED31, BUB3, MICU2, CLNS1A, SF3B5,
SNRPD2, ARL2, EHHADH, DUS3L, SUCLG1, RPS10, ABCF1, PSMA7, ZBTB9, CSNK2A1, MED21, RALY, GPATCH4, PPP2R1A, SF3A2, PINX1, PLCD3, RTCB, GPKOW, TPR, PNPLA6, CAD, TP53, PHB2, PUF60,
LIMA1, RNMT, CLTB, PTBP1, DICER1, UTP18, CAPZA2, PSME4, GLA, HUWE1, MED17, MARCKS, PRKAA1, PPP1R10, TPI1, DHCR24, LSM7, CAPNS1, FLCN, NAF1, SDC3, ATP1A2, SART1, HSPA9, NUCLEOLIN,
EIF3F, SOX15, PSMB4, U2SURP, UBE3C, TRAP1, EPS15L1, PUS7, SRSF10, PGD, PPP1CB, VAPA, RPS29, ELL2, EWSR1, SF1, SMC2, HSPE1, SSR4, HIGD1A, MYC, RPL29, MACROD1, GNB1, PI4KA,
CHCHD3, RPS19, ADAMTSL4, NACA, RBMXL2, STOML2, PWP1, USP7, BOLA2, RCN2, PAN2, MRPL40, PYCR3, TSLIG3C, LMNB1, GEMIN5, NBN, HADHB, SQSTM1, TOMM34, SRI, LAMA5, RPS20, MPP2, RPL21,
MYH10, RPL6, PRRC2A, C1QBP, PNP, DDB2, NAPA, H1-0, COLGALT1, SRSF11, EEF1G, MRM1, RPS4Y1, SPAG9, TRIM28, GABARAP, ARG1, RBM26, DKC1, TRIM25, STRBP, RPN1, POLE, PSMA3, PFN1,
HNF4A, RTRAF, HSPH1, SET, DDX27, SNRPE, DDX1, IQGAP1, RFC3, CDK7, SUZ12, HSPB1, HARS2, MED23, TRIM56, GRWD1, MRPS9, ANXA2, SHMT2, TMEM214, ANKRD30B, RIOK3, NQO1, ACAT1, HNRNPM,
HIP1R, RPL7L1, CCDC88C, CTSH, RPL10A, MED8, FAR1, BAZ2A, EPN1, RPUSD3, DNAJB6, WDR6, MED20, EIF3A, RPL24, EDC4, LUC7L3, CCDC124, RBM4, DBT, FN1, U2AF2, DHX9, MRPS34, SMARCA5,
GANAB, GTF3C4, CLTC, COA6, TRA2B, EEF2, POU2F1, YWHAE, SERPINH1, YTHDF1, HSPD1, USP10, GTF2B, HIP1, CPSF1, MRPS27, MGME1, ZCCHC8, ATP5PD, NOP10, TAB1, NOP2, RIBC2, ALKBH2, SRRM2,
STON2, SSRP1, H2AC21, NOLC1, SFPQ, CEP250, MARS1, MTDH, DDX39B, RO60, RBM19, DDX50, PASK, MSI2, PEG3, P4HA1, SMU1, MED9, EP300, XPA, NXF1, KRT1, RPL3, UNC80, PLRG1,
IRAK1, FBXW7, NOA1, H1-4, AGO2, LSM6, XRN1, RAC2, RRS1, NUP210, EIF4G2, MICU1, MBNL1, MPG, PSMC1, ACTR3, EIF6, CMAS, CNOT1, SETD2, MRPS14, VCAM1, HMGA1, PUM3, NRF1,
EIF3E, BMI1, DDX3X, MRPS31, RPS21, RPL19, PMVK, SMURF2, POLR1B, PELP1, POLDIP3, ME2, MRPL16, NSMAF, SNX3, H4C6, MRPL23, PCM1, PYCR1, CTSD, LDHA, MSH6, MRPS5, TJP2, DDX47,
CTNNA1, MRPL27, MRPL12, PCBP2, LUC7L2, PPP6C, PRKCI, GTF3C3, EEF1A2, ARID3A, FLNB, STBD1, SLC25A13, GUF1, MRPL48, HNF1A, HSD17B8, SMC4, HACD3, TRMT1L, ACIN1, NEDD4, LEO1, PSMB5, MOV10,
IARS1, SAG, U2AF1, DDX56, SLK, RPL13, AFF4, SMARCC1, MCM2, ACTC1, IGHG1, AIMP2, ACTBL2, MRPL15, HNRNPAB, TAF15, RPS4Y2, RPP38, MARK2, SRP14, SDAD1, WDR5, ALYREF, RPL37, NOC3L,
ATP5F1B, DNAJA3, LSM1, LDHB, UTP14A, ACTN4, ARHGEF2, EIF3B, RPS23, TOP3A, CD2AP, KRT16, CDK2, SLIRP, GAR1, EXOSC4, CHUK, MRPL18, GSTP1, CCT3, IPO9, PRDX3, YES1, RPL15, PARP1,
ZFR, HNRNPK, PSMA2, SEPTIN9, AIMP1, TUBG1, RPF2, STMN1, TOP2A, RPS28, PSMC2, WRAP53, TSR2, NPM1, MRPS15, PSMB2, TUBA4A, ITGA4, PATZ1, NUP93, RPL34, PKM, FXR1, RBM12, UTP3,
DNAAF4, HEMGN, SP100, RPS6, NME2, GFAP, RPL31, KPNA4, PDHB, SUPT16H, UBB, SEC24A, FMR1, H1-10, PSMB6, PSMD13, ETFA, EEF1E1, DGAT2L7P, ZNF787, ESD, DARS1, SURF6, GTF2I, GEMIN6,
SND1, XRN2, SAFB2, ITSN2, GDF15, NOP56, SYK, PAFAH1B3, LARP1, HASPIN, IKBKG, NUP88, APRT, EXOSC5, RPS26, ZNF121, WDR77, ARHGAP21, AKAP8L, RPL10L, BCR, MED28, TUBB4B, ERG, GPC6,
FSCN1, ILF3, MRPS22, DDX21, CHTF18, PPIL1, CFLAR, SLTM, CCNC, RNGTT, DHRS2, RPL23A, RBM14, SEC23B, H2BC1, PIK3R2, H2BC13, MED6, SHOC2, ZNF281, TMEM109, POLD1, LLGL2, APOE, API5,
APLF, SQOR, ASPH, VIM, THBS1, GSTK1, EIF5B, HNRNPA2B1, CALR, MED24, TRRAP, MBL2, ATP5F1D, GRSF1, CHCHD1, DGKZ, KCNH2, CORO1C, SNRPF, EIF2S2, RPS2, GTF2E1, WBP2, KPNA2, PRKDC,
POLR2L, LSM14A, NUP214, SNRPD3, VDAC1, MED22, PCGF6, ANXA1, PSMD2, LAD1, PTPN23, MTHFD1L, EIF4E, RSL1D1, VAMP8, ENO1, FBXW8, KCNAB1, MED18, GTPBP4, POLR3D, NIPSNAP1, MAP3K14, ACO2, ZC3HAV1L,
URB1, RBMX, RUVBL2, POP4, CSTF1, CDK3, CCN1, EIF2AK2, KIF2A, RCC1, TSLIG3B, CLIC1, AP2A1, SCAF4, POLR3C, RPL13A, RPL26L1, SREK1, MYL6, COPA, HNRNPD, SLC4A5, SNU13, HDAC2, TCP1,
RPL36, RANBP2, NOP53, VARS2, PSMD9, MRPS18B, PRDX1, PSMB3, LRRC59, STRAP, RPL11, TJP1, NOP16, PTPN11, C19orf53, DNALI1, AK2, DHX37, ANAPC5, ALDH3A2, ILK, IDH3A, RPLP0P6, ZC3H4, DNMT1,
H2AZ2, HSD17B10, ASCC3, UBD, SF3A3, EPB41L5, UBTF, MAGOH, CHD3, POP1, IST1, TBC1D17, DHX15, MYH9, RPS4X, NEK9, DDX24, PSIP1, PRDX4, MRPL11, HTATSF1, CYCS, ATP5PB, HSPA7, MRPS16,
IFI16, SPATS2L, RFC5, KRT75, PTRH2, HSD17B4, POLR3B, SMN2, H1-3, PCBD1, HKDC1, XPO1, ELAVL1, TSLIG3A, DDRGK1, SF3B3, UFL1, RAC1, CCT8, MIF, XRCC5, ARCN1, NDUFA5, TFG, FGFBP1,
ETF1, PAICS, FTSJ1, RPLP2, NOP9, HDLBP, GRB7, SEC61A1, YWHAH, IK, DRG1, RAB10, HNRNPUL1, DDX6, CCT5, RPLP0, AP2M1, HSCB, HS2ST1, UBA52, RAP2B, DIS3L2, PPP2R2B, LYAR, BOP1,
TTLL12, POLR1A, KARS1, CBS, HNRNPC, HSPA1L, HNRNPH1, FARP1, NDUFA8, RPS5, PELO, LRPPRC, COIL, TARS2, CSE1L, FANCD2, MED15, SDHA, CAMSAP3, IMMT, PDCD6, RPS25, HSP90B1, SLC1A3, SDCBP,
EEF1B2, NUP133, GNB3, IDH3G, THUMPD1, KRT19, POLB, PDIA6, ANAPC1, CWF19L2, HEATR1, ZYX, TYMS, POP5, DHX36, PSMA1, COPG1, RUVBL1, EXOSC9, NELFA, HNRNPDL, SRRT, UBA1, GRB2, RNASEH1,
GTPBP10, FERMT3, POLRMT, PSMC6, NDUFS2, AHCTF1, PRPF3, PCBP3, HNRNPA1, MRPL19, KEAP1, MRPS28, RXRB, MED7, SRPRA, MGMT, UBC, SUPT5H, ANKHD1, LGALS3BP, MYO9A, SDHB, ERI1, MCRS1, MRPS7,
PFKP, NARS2, PTCD1, RPS7, CAPZB, BCLAF1, WDR36, IRS4, H1-1, RBM42, PRPF6, NELFE, POLR1G, NELFCD, BUD31, WDR18, EMG1, NME4, ARF5, PBXIP1, CIAO1, NSUN4, ARFGEF1, CHD4, MED30,
MPHOSPH10, HDAC6, TRMT112, CALM1, EIF3M, H2BC7, TUBB, PIH1D1, CMSS1, SRSF1, TTN, CAVIN3, ALDH1B1, GLUD1, WDFY3, TAGLN2, VARS1, SIRT7, GNL3, PUM1, UBR5, LARP4, RPS24, RPL35, EXOSC2,
CDC23, GNL2, HEXIM2, COA5, RPL35A, EML4, ILF2, IKBKB, SRSF7, CPSF6, MRPS23, RPL12, EXOSC1, GALK1, TUBB2A, HSPA8, CLPX, GCN1, RPL32, RPUSD2, MRPL47, DIS3, AIFM1, DDX39A, GMPS,
FKBP4, CBX8, POLG2, FAM120A, MED16, TUBB6, CDK13, SLIT2, EXOSC7, RACK1, TNPO1, EEF1A1, PICALM, NUP153, MRPL38, MRPS18C, HMGA2, PIP4K2A, RAB35, XRCC6, SNRPA1, PSMC5, YWHAG, AFDN, ATG4B,
RRP9, EIF4B, MKI67, ZNF20, EIF3D, EIF4G1, SPINDOC, NUP155, DNAH1, TIA1, SKP1, HNRNPA3, LSM11, STAU1, POLR3E, DDX17, CAVIN1, C18orf32, PDCD10, RAN, TRPV4, NFIL3, MSH2, NAP1L1, CPSF7,
PCMT1, NFATC2IP, KPNB1, CLTCL1, PPIA, RNH1, INTS15, ISY1, LARS1, GAPDH, SPTLC1, NDUFA2, EPB41, MYO1C, IQGAP3, EIF4A3, SCAP, RRP1B, MYO18A, POLR2J, PRDX2, TCOF1, COPS5, DECR1, CD40,
CSNK2B, MOGS, NDUFS3, TTC27, HSPA4, LRRC47, RPL10, CDK1, NARS1, MAZ, ATP5MF, RANBP6, LIN7C, PACSIN3, GEMIN8, DDOST, SLC2A1, COBLL1, CHCHD2P9, CSTB, RPS27, XPO5, WDR43, MEPCE, EBNA1BP2,
ZNHIT6, MRPL9, TRIM29, RARS1, YARS2, RPA3, RAB3GAP2, HSP90AA2P, OGA, HELLS, RPS15, SMARCA4, CCT4, TECR, NME1, ESCO2, LGALS1, HSDL2, RPS3A, BAG4, KYAT3, HNRNPL, CENPV, NIP7, YWHAQ,
ATP5ME, S100A7, ACACA, MACROH2A1, NMT1, LBR, KRT8, NUDT21, HBE1, AARS1, SEPTIN7, SMARCAL1, LIN28B, DYNC1H1, MRPS26, CKAP4, MED26, TSR1, ESYT2, NUDT1, SUB1, MSH3, RPL18, MAP1B, RBM22,
RPS18, IMPDH2, LSG1, CLPB, FIP1L1, SEC24C, RANBP1, HMGB3, HARS1, APEX1, COL17A1, FUS, NUDC, SLC25A11, IGF2BP3, CALD1, DDX55, KBTBD6, MED25, POLD3, SYNE1, SPTAN1, RARS2, GTF3C2, PPM1B,
SNRPA, FEN1, GCDH, BUD23, SRSF6, AASS, ZCCHC3, CTSA, KRT10, RBM15, NAA15, HNRNPLL, NOL7, BAK1, PDXK, FNIP1, XPOT, PCBP1, CDC42, YWHAZ, PABPC3, NCOA7, PTGES3, ANAPC2, PKP3,
PIN1, MED4, SF3B2, TSN, HSPA6, TGS1, UCK2, ARPC5L, RAVER1, COASY, ASF1A, MARCKSL1, SSBP1, EZH2, MACF1, CAPN1, VDAC2, ZNF717, RBM3, NUDT16L1, LIG3, SRPRB, DNAJC7, ITGA5, GTF2E2,
SPIN1, YBX1, CKB, GSN, RECQL, KIF2C, UTP23, SUPV3L1, PSMC3, LARP7, MNDA, CCDC86, ALKBH5, HNRNPA0, HSP90AA1, GTPBP1, KLF16, RPL14, CAPZA1, RPS13, EEF1D, CDC5L, PRMT1, KIDINS220, THOC6,
AKAP8, AKR7A2, UBE2M, CFL1, COPG2, HDGF, APTX, ESYT1, WDR26, PSMD11, PSPC1, ATIC, PRMT5, H2BC21, DDX5, IGF2R, ATP5F1C, NONO, BMS1, DDX42, HSP90AB1, KRR1, KRT71, NOB1, MED13,
MEMO1, RPL7, SLC25A1, PCGF2, DPM1, SEPTIN2, MRPL53, STOM, PFKL, ANP32B, PFKFB3, CRYBG1, RPL4, MTREX, BAG2, MRPL37, METTL1, HERC5, PLEC, A1CF, DDX46, KPNA6, SRSF5, SPIN3, FOXK1,
POLG, LMNA, FLNA, TUBB3, PEG10, NSUN2, MCM5, EIF2S1, DDX31, ENO2, GNB2, PARP2, HBZ, DBN1, ATAD3A, SSR1, MED27, SAR1B, LUC7L, DNAJC13, DAP3, CLTA, CHAMP1, NUP62, ZRANB2,
PECR, HNRNPH2, CNN3, PRPF19, MRPS2, MED11, PABPC4, H3-4, NOL8, RCC2, EIF4A1, EIF3G, DHCR7, MRPL41, NAT8B, RPL38, H2BC5, MRPS35, NKTR, VCP, UBR1, MED29, GPC4, ALDOA, PTCD3,
PTPN14, CELF1, PRKAG1, AKAP1, HACL2, MAX, RRP1, ALDH18A1, POLR1F, RRP12, RPN2, CSNK1A1L, ACTB, ASS1, CBL, ACLY, SNRPN, HADHA, HBG2, TSLIG2, AUH, NUFIP1, SF3B1, TRMT2A, TMEM160,
CTCF, ACSM3, USP39, RPL37A, KPNA1, KIF20B, PNKP, CNBP, DDX18, EPB41L1, NOC2L, ACP1, DCXR, PIN4, ALB, PIK3CA, TEX10, PPM1A, CENPA, FASN, EP400, RPL5, RPS15A, DHX57, HDAC1,
VPS35, ARRB1, LSM3, TOP1, KHDRBS1, SRSF3, MED19, NELFB, RBM27, GLRX3, PGAM5, PES1, CKAP5, RAMAC, C8orf33, CCDC59, LSM14B, BANF1, CHMP2A, SLC25A3, LYPLA2, CAMK2G, NOM1, POLR3A, GNAI3,
PRRC2C, ADD1, KRT24, RPA1, PCGF3, PRP4K, DIAPH1, PHB1, LLGL1, MDN1, ATP1A1, SRM, ZFP91, RPL18A, IPO5, MRPL43, DDX54, TDRD5, TBL2, CDK19, DDX52, METTL16, STAT5B, PTBP3, YWHAB,
CSTF3, TRMT61B, HEXIM1, UBE2NL, MED10, EIF4H, DHX16, GVINP1, CCAR1, SUMO2, NKRF, TBC1D15, HK2, CCT2, RBM10, TUBB4A, PNO1, UBR4, ATP5PO, RTCA, COXFA4, FUBP3, KRI1, RPS17, APC2,
SYNCRIP, ZC2HC1A, AP2S1, RPL17, NUP188, SF3B4, BRIX1, INTS14, SLC25A6, PTRH1, MED1, APOBEC3C, NFAT5, SMARCB1, NIPSNAP2, PPIH, POLR2F, CTTN, MRPS12, EXOSC10, ESF1, MAPK1, EEF1A1P5, NDUFS1, DGKE,
RNF149, EIF5A, PRMT3, PIK3CB, MRPL2, HNRNPU, TNRC6B, CSDE1, DTYMK, FLOT1, DDB1, MYBBP1A, HLF, ATXN2L, ELP1, SPTBN1, DAZAP1, CHD9, SNRPB2, RING1, TFPI, HBA2, RAF1, KLF6, SEC31A,
IDH3B, POLR2C, PPIL4, ZC3HAV1, SRSF4, AHCY, ZNF510, ARRB2, YTHDF2, HSPA5, RPS14, ARR3, EXOSC3, PLOD1, RBM39, MOB1A, CRYZ, DDX23, MRPL3, PSMC4, ARF4, NOP58, LSM2, RANGAP1, RPS3,
PPID, AP3D1, ARID3B, POLR2G, NHP2, TMOD3, TCF3, RFC1, MCM4, DBR1, IPO4, FASTKD2, SNRNP200, TARDBP, CRKL, PFDN2, RPS8, HLA-B, RBM28, GMPPA, HMGN5, SLC25A12, ACTR2, ESRP2, GART,
NCAPD3, SCRIB, PUS1, PABPC1, SOX9, POFUT2, RPL28, POLR3H, MYO5C, SF3A1, MMS19, PSMD4, PIK3R3, CWF19L1, S100A10, SEC24B, PPA1, EIF2AK4, KHSRP, ANKRD17, MRPL44, GNB4, PSMA4, MATR3, VASP,
CDC37, FHOD1, TUBB1, RPS11, PSMD3, EFTUD2, RPL8, TRUB2, PPP2CA, TEFM, ADD3, INPPL1, ERLIN1, CPNE1, VTA1, RPL22, RAB11FIP5, PWP2, LTV1, PHC2, KRT5, DCD, MRPS17, DHX38, THRAP3,
NOP14, H2BC12, H2BC3, KIFC1, TTC9C, PPIG, LONP1, PTGES2, ATP2A2, ABT1, ERCC3, TAF1, ACTL6A, HSPA1B, ABCB7, RPP30, CHLSN, H1-2, ABCE1, PLK1, POLR1C, HMGB1, RPAP2, GNB1L, SSB,
RALYL, CUL3, DIMT1, GEMIN4, RPS12, RPLP1, ZC3H15, DNAJC9, ATG3, INTS3, SLC25A5, CCT6A, POLR2B, MORF4L2, HNRNPCL1, LSM4, PRPF8, MRPL22, H2BC17, SRSF2, TCERG1, CMYA5, MAPRE1, ZNF326, NISCH,
GTF3C5, IPO13, MED13L, ATG7, CAMK2D, ATP5F1A, SNRPG, HCFC1, IGF2BP2, TUBA8, NAA38, PRMT6, PRDX6, EED, SRPK1, FARSB, GABARAPL2, CSTF2, SCYL2, THAP11, CDH1, MRPS11, CTPS1, KCTD12, ARHGEF6,
CNP, PPAN, PRKCZ, POTEKP, RPL30, CDK8, MAP4K4, KRT9, RPL36A, DDX3Y, COPRS, PIAS1, CEPT1, TMPO, DNM2, NAA10, RNF2, UBR2, RFC2, TXN, DNAJA2, PDF
